protein tag activity
Xenopus tropicalis, Gene Ontology annotations

A molecular function exhibited by a protein that is covalently attached (AKA tagged or conjugated) to another protein where it acts as a marker, recognized by the cellular apparatus to target the tagged protein for some cellular process such as modification, sequestration, transport or degradation.

Identifier: GO:0031386
Synonyms: protein tag; ubiquitin-like protein modifier
Parent terms: is a molecular tag activity
Aspect: molecular function
Evidence codes: IBA biological aspect of ancestor

Genes annotated directly: enables, IBA (9):
- ubl5 (ubiquitin like 5)
- sumo2 (small ubiquitin-like modifier 2)
- ubc (ubiquitin C)
- sumo3 (small ubiquitin like modifier 3)
- uba52 (ubiquitin A-52 residue ribosomal protein fusion product 1)
- urm1 (ubiquitin related modifier 1)
- nedd8 (neural precursor cell expressed, developmentally down-regulated 8)
- rps27a (ribosomal protein S27a)
- atg12 (autophagy related 12)
